Transcription factor: SNAI2 (snail family transcriptional repressor 2)
Species: Homo sapiens
Database: ChEA3 tissue library, hematopoietic
Content: genes co-expressed with the factor in samples of this tissue

Co-expressed genes (300):
SAA1, PTHLH, PERP, FGFBP1, GJB3, PKP1, S100A14, KRT19, KRT7, LAMB3, LAMC2, KRT14, SERPINB5, KRT5, TNS4, KRT6A, KRT6B, KRT17, SFN, EGFR, ADGRF4, LCE3D, ALDH1A3, NLRP3P1, ITGB4,
SLC8A2, LAMA3, TRIM29, S100A2, DSP, SAA2-SAA4, CKMT1A, SERPINB3, COL17A1, C1orf116, ITGB6, CLDN1, CKMT1B, EPHA2, SEMA3F, RSPO4, TFAP2A, RAB25, CBLC, S100A7, MET, FHOD3, SH2D5, SPRR1B, BNC1,
SDC4, FAT2, BCL9L, ERRFI1, ANXA8, SBSN, ITGA3, KLF5, SEPTIN10, CEP170B, PMEPA1, AC234582.1, C1QL1, CH507-42P11.2, PERM1, F3, CNOT12, CAV1, ANXA8L1, TACSTD2, NKX2-8, IL1A, RHOD, KRT6C, MYO1B,
PCDH1, TENT5B, COL4A6, CAMSAP2, GJB5, PLCH2, SACK1H, ZBTB45P2, DAB2IP, CDS1, GJB2, CDH3, DDR1, ITGA6, MST1R, COL7A1, GRB7, UCN2, IGFL1, SDC1, OSMR, DKK3, C19orf33, AHNAK2, TGFA,
IRX2-DT, KCNS1, LAMB1, EPAS1, SOX15, SNX7, FBXO2, HRCT1, TGFBI, SH3PXD2B, NIPAL4, SIX2, LCE3E, IRX2, ARHGEF16, NAGS, SHC1, LAMA5, SOX9, KRT16P5, TRNP1, HAS3, LAD1, ARHGEF34P, RP11-456N14.6,
ANTXR1, PPL, SCNN1A, IRF6, EFEMP1, TEAD1, AMOTL2, KLK14, CLCA2, ITPR3, TGM1, SACK1B, PTPRF, CLDN7, TMEM54, PDLIM4, RAPH1, FN1, SLC7A5, GPC1, SPRR3, KIAA1217, DAG1, MMP14, PPP1R14C,
GLI3, GCK, GAS1, ITGB1, SERPINH1, TNFRSF12A, KIRREL1, ANLN, PHLDA2, CDC42EP1, PFN2, ELOVL4, FSTL3, WLS, ANXA2, ITGA2, CLMP, COL4A2, RP11-757F18.3, LAMC1, GNG12, TPBG, CRCT1, PORCN, NECTIN1,
NTF4, YBX2, PTPRU, CDKN2A, MT2A, AJUBA, LRIG3, HTRA1, CAV2, SERINC2, FAT1, RGMB, EPS8L2, TPM2, EFNB1, GATA6, VSTM2L, SPRR1A, CALML3, SMTN, PACSIN3, ARHGEF5, IRS1, PKP3, CCK,
CA12, DSC3, RP11-411G2.1, PLEKHN1, MAL2, LGALS7, CADM3, KIF1C, SLC6A15, PLXNA2, FSCN1, FSTL1, HSPB1, PTPN21, BDKRB2, CD276, CALD1, KRT16, FLNB, FIBIN, AMIGO2, STC2, RRBP1, FOSL1, EXT1,
SERPINE1, BAG3, CCN1, TWIST2, COL16A1, LIMA1, GLIS2, FKBP10, FOXE1, PPIC, NFE2L1, SPSB1, NNMT, MYOF, DNAJB5, SH3BP4, TENM3, VEGFC, NDST1, COL4A1, PLEC, LURAP1L, MRGPRX4, KRT87P, PCGF2,
CAVIN1, EPB41L1, FOXC2, MCAM, CLDN34, DBN1, BOK, SLC16A3, ARMCX2, AGRN, SPARC, GPX3, PDLIM7, ENTPD2, EHD2, FLRT3, C8orf48, CHST3, LTBP2, ENAH, TUBA1C, SPOCK1, PLXNA1, RP1-20N18.10, TNC,
KRT16P6, PCDH18, TERT, PTMS, FOXD1, FST, NUAK1, CDH11, HOXC10, CHPF, SLC22A3, PEA15, INHA, SYNPO, RND3, DCN, HMGA2, ITGB5, C11orf87, ABLIM3, CAMSAP3, NIBAN2, CLTB, NT5E, PLAU
